dermatofibrosarcoma protuberans
Mus musculus, Alliance of Genome Resources disease annotations

A fibrosarcoma that is located in the dermis laryer of the skin and that begins as a hard nodule and grows slowly.

Identifier: DOID:3507
Synonyms: Bednar's tumor; Bednar tumor; Darier Ferrand Tumor; Darier Hoffmann Tumor; dermatofibrosarcoma; Dermatofibrosarcoma Protuberans, Giant Cell
Parent terms: is a fibrosarcoma
Evidence codes: IEA electronic annotation

Associated genes (2):
- Col1a1 (collagen, type I, alpha 1): implicated via orthology, IEA based on COL1A1 (Hsa)
- Pdgfb (platelet derived growth factor subunit B): implicated via orthology, IEA based on PDGFB (Hsa)
